Gene set: JUXTAPARANODE REGION OF AXON
Species: Homo sapiens
Database: Enrichr library COMPARTMENTS Curated 2025
Set type: proteins located in a subcellular compartment
Resource: https://compartments.jensenlab.org/Search

Genes (11):
- CNTN2 (contactin 2)
- CNTNAP2 (contactin associated protein 2)
- EPB41L3 (erythrocyte membrane protein band 4.1 like 3)
- KCNA1 (potassium voltage-gated channel subfamily A member 1)
- KCNA2 (potassium voltage-gated channel subfamily A member 2)
- KCNAB1 (potassium voltage-gated channel subfamily A regulatory beta subunit 1)
- KCNAB2 (potassium voltage-gated channel subfamily A regulatory beta subunit 2)
- LGI3 (leucine rich repeat LGI family member 3)
- LLGL1 (LLGL scribble cell polarity complex component 1)
- MPP2 (MAGUK p55 scaffold protein 2)
- SIRT2 (sirtuin 2)
